# Phylloquinone

Organism: Homo sapiens
Source: Probes & Drugs

Targets (7):
- BGLAP (bone gamma-carboxyglutamate protein): agonist
- F2 (coagulation factor II, thrombin): cofactor
- GGCX (gamma-glutamyl carboxylase): substrate, cofactor, inducer
- PDE3A (phosphodiesterase 3A): biochemical pActivity 5.46
- PDE4A (phosphodiesterase 4A): biochemical pActivity 5.02
- PTGS1 (prostaglandin-endoperoxide synthase 1): biochemical pActivity 4.87
- SNCA (synuclein alpha): biochemical pActivity 4.82
